Organism: Arabidopsis thaliana
Source: Gene Ontology annotations
Aspect: biological process
Evidence codes: IBA biological aspect of ancestor; IMP mutant phenotype

Genes annotated directly (2):
- XRN2 (exoribonuclease 2): involved in, IMP PMID:20338880
- XRN3 (5'-3' exoribonuclease 3): involved in, IMP PMID:20338880

Genes annotated directly: involved in, IBA (7):
RRP45a, AT1G54440, RRP4, AT2G32415, CER7, AT5G35910, AT1G60080

GO term: nuclear polyadenylation-dependent rRNA catabolic process
The chemical reactions and pathways occurring in the nucleus and resulting in the breakdown of a ribosomal RNA (rRNA) molecule, including RNA fragments released as part of processing the primary transcript into multiple mature rRNA species, initiated by the enzymatic addition of a sequence of adenylyl residues (polyadenylation) at the 3' end the target rRNA.
Identifier: GO:0071035
Parent terms: is a nuclear RNA surveillance
